Organism: Homo sapiens
Source: Enrichr library GlyGen Glycosylated Proteins 2022
Set type: proteins carrying a glycan
Resource: https://www.glygen.org/

Genes (60):
DCN, PRELP, PTPRG, HYOU1, ECM1, MMRN1, LAMP2, C4BPA, LAMB1, BGN, NAGA, SLC3A2, EPCAM, ITIH4, ART4, FGL2, CD24, AZGP1, UMOD, ANPEP, LGALS3BP, TNC, DSG2, SERPINA6, PTK7,
ASPN, LUM, ALCAM, PTGFRN, HOXB3, PSAP, GPNMB, LTF, CELSR2, PTGDS, PTPRC, KLK3, LAMC1, F5, CSN1S1, C1R, SSBP4, ORM1, KRT9, CD59, PIGR, MDN1, SERPINA3, ITGA5, DBH,
AHSG, TREML2, CAT, NECTIN1, LAMP1, APOD, CLU, HP, ADGRF5, EPO

Gene list: G34617SM
